Organism: Canis lupus familiaris
Source: Gene Ontology annotations
Aspect: biological process
Evidence codes: IEA electronic annotation

Genes annotated directly (1):
- CNGA2 (cyclic nucleotide gated channel subunit alpha 2): involved in, IEA

GO term: response to hydrogen sulfide
Any process that results in a change in state or activity of a cell or an organism (in terms of movement, secretion, enzyme production, gene expression, etc.) as a result of a hydrogen sulfide stimulus.
Identifier: GO:1904880
Synonyms: response to dihydridosulfur; response to sulfane
Parent terms: is a response to chemical
